Regulator (lncRNA or gene): H23
Species: Homo sapiens
Database: LncTarD

Positively regulated targets (1):
- NOS3 (nitric oxide synthase 3): Cancer, cell viability(+);cell migration(+);MAPK signaling pathway(+); PMID 31267802
